Organism: Mus musculus
Source: Alliance of Genome Resources disease annotations
Evidence codes: IEA electronic annotation; TAS traceable author statement

Associated genes (4):
- Foxp3 (forkhead box P3): implicated, TAS (Foxp3<sf>) PMID:2320565
- Was: implicated, TAS (Was<tm1Sbs>) PMID:9697838; TAS (Was<tm1Sbs>) PMID:22079330 | implicated via orthology, IEA based on LAS17 (Sce), WAS (Hsa), wasb (Dre)
- Washc4 (WASH complex subunit 4): implicated, TAS (Washc4<em1Ssod>) PMID:33749590
- Wipf1 (WAS/WASL interacting protein family, member 1): implicated via orthology, IEA based on WIPF1 (Hsa)

Disease: Wiskott-Aldrich syndrome
A syndrome that is characterized by abnormal immune system function and a reduced ability to form blood clots resulting from a decrease in the number and size of blood cell fragments involved in clotting (microthrombocytopenia).
Identifier: DOID:9169
Synonyms: Aldrich syndrome; eczema-thrombocytopenia-immunodeficiency syndrome; eczema-thrombocytopenia-immunodeficiency syndromes; IMD2; immunodeficiency 2; WAS
Parent terms: is a X-linked recessive disease; is a hemorrhagic disease; is a lymphopenia; is a Inherited Blood Coagulation Disease
